# palmitoyl-CoA 9-desaturase activity

Organism: Homo sapiens
Source: Gene Ontology annotations
Aspect: molecular function
Evidence codes: EXP inferred from experiment; IBA biological aspect of ancestor; IEA electronic annotation

Catalysis of the reaction: hexadecanoyl-CoA + 2 Fe(II)-[cytochrome b5] + O2 + 2 H(+) = (9Z)-hexadecenoyl-CoA + 2 Fe(III)-[cytochrome b5] + 2 H2O.

Genes annotated directly (2):
- SCD5 (stearoyl-CoA desaturase 5): enables, EXP PMID:15610069; EXP PMID:22745828; IEA
- SCD (stearoyl-CoA desaturase): enables, EXP PMID:15610069; IBA; IEA

Identifier: GO:0032896
Synonyms: palmitoyl-CoA delta9-desaturase activity
Parent terms: is a acyl-CoA desaturase activity
